Organism: Rattus norvegicus
Source: Gene Ontology annotations
Aspect: biological process
Evidence codes: ISO sequence orthology

Genes annotated directly (1):
- Ncstn (nicastrin): acts upstream of or within, ISO

GO term: amyloid precursor protein biosynthetic process
The chemical reactions and pathways resulting in the formation of amyloid precursor protein (APP), the precursor of amyloid-beta, a glycoprotein associated with Alzheimer's disease.
Identifier: GO:0042983
Synonyms: amyloid precursor protein anabolism; amyloid precursor protein biosynthesis; amyloid precursor protein formation; amyloid precursor protein synthesis; APP biosynthesis; APP biosynthetic process
Parent terms: is a macromolecule biosynthetic process; is a amyloid precursor protein metabolic process
